Set: skeletal system development
Species: Homo sapiens
Database: Harmonizome dataset GO Biological Process Annotations 2015
Description: The process whose specific outcome is the progression of the skeleton over time, from its formation to the mature structure. The skeleton is the bony framework of the body in vertebrates (endoskeleton) or the hard outer envelope of insects (exoskeleton or dermoskeleton). (Gene Ontology, GO_0001501)
Link: http://amigo.geneontology.org/amigo/term/GO:0001501
Set type: biological process

Genes (170):
ACD, ACP2, ACVR2A, ADAMTS4, AEBP1, AHSG, ALPL, ALX4, ANKH, ARSL, BCAN, BGLAP, BMP1, BMP2, BMP3, BMP5, BMP6, BMP7, BMP8B, BMPR1B, CACNA1S, CDH11, CDKN1C, CHD7, CHRD,
CLEC3A, CLEC3B, CMKLR1, CNMD, COL10A1, COL11A2, COL12A1, COL19A1, COL1A1, COL1A2, COL2A1, COL3A1, COL5A2, COL9A2, COMP, DEAF1, DLK1, DLL3, DLX1, DLX5, DLX6, DMRT2, DSPP, EBP, EIF2AK3,
EN1, EPHA2, ETS2, EVC, EXT1, EXTL1, FBN1, FGF9, FGFR1, FGFR3, FGFRL1, FOXC1, FRZB, FST, GDF10, GDF11, GDF3, GJA5, GLI2, GNA11, GNAQ, HAPLN1, HAPLN2, HAPLN3, HAPLN4,
HDAC4, HES7, HEXB, HOXA10, HOXA11, HOXA13, HOXA9, HOXB9, HOXC10, HOXC5, HOXC6, HOXD1, HOXD12, HOXD13, IFT25, IGF1, IGF2, IGFBP4, IHH, INHA, JAG2, KIAA1217, KLF10, LECT2, LGALS3,
LOC100653061, MATN3, MBTD1, MEPE, MMP9, NCAN, NKX3-2, NOG, NPR3, OSR1, OSR2, PAPSS1, PAPSS2, PAX1, PAX7, PBX1, PCSK5, PHEX, PITX1, PKDCC, POSTN, PRDX1, PRELP, PTH, PTH1R,
PTHLH, RAI1, RASSF2, RBP4, RPL38, RPS6KA3, RUNX1, SCX, SERP1, SH3PXD2B, SHH, SHOX, SHOX2, SLC35D1, SOX11, SOX4, SOX9, SP1, SP3, SPP2, SUFU, SULF1, SULF2, TAPT1, TBX3,
TBXT, TCOF1, TEAD4, TGFBR1, TLE5, TLL1, TNFRSF11B, TP63, TRAPPC2, TRPS1, UFD1, USP1, VCAN, VDR, WDR5, WFIKKN1, WFIKKN2, WNT11, WNT5A, WNT9A
